Organism: Homo sapiens
Source: Gene Ontology annotations
Aspect: biological process
Evidence codes: ISS sequence or structural similarity

Genes annotated directly (2):
- MIR143 (microRNA 143): involved in, ISS (occurs in vascular associated smooth muscle cell)
- MIR145 (microRNA 145): involved in, ISS (occurs in vascular associated smooth muscle cell)

GO term: establishment or maintenance of cell type involved in phenotypic switching
A cellular process of the specification, formation or maintenance of an alternative cell type, occurring as part of the process of phenotypic switching. Phenotypic switching begins with changes in cell morphology and altered gene expression patterns and ends when the morphology of a population of cells has reverted back to the default state, accompanied by altered expression patterns.
Identifier: GO:0044663
Parent terms: is a cellular process; part of phenotypic switching
